Chromosome 10, Monosomy 10Q
Homo sapiens, Harmonizome dataset DisGeNET Gene-Disease Associations

Link: https://www.disgenet.org/browser/0/1/0/C0795839
Set type: disease
Association: gene-disease associations curated from genetic association studies
Measurement: genetic association by data aggregation from genome-wide association and other genetic association studies

Genes (15):
- CD38 (CD38 molecule)
- CDKN2A (cyclin dependent kinase inhibitor 2A)
- DERL1 (derlin 1)
- DOCK1 (dedicator of cytokinesis 1)
- EGFR (epidermal growth factor receptor)
- ERG (ETS transcription factor ERG)
- IDH1 (isocitrate dehydrogenase (NADP(+)) 1)
- IDH2 (isocitrate dehydrogenase (NADP(+)) 2)
- MYCN (MYCN proto-oncogene, bHLH transcription factor)
- PHLDB1 (pleckstrin homology like domain family B member 1)
- PIK3CA (phosphatidylinositol-4,5-bisphosphate 3-kinase catalytic subunit alpha)
- PTEN (phosphatase and tensin homolog)
- RTEL1 (regulator of telomere elongation helicase 1)
- SHH (sonic hedgehog signaling molecule)
- TERT (telomerase reverse transcriptase)
